Organism: Homo sapiens
Source: Harmonizome dataset Pathway Commons Protein-Protein Interactions
Set type: interacting protein
Association: protein-protein associations from low-throughput or high-throughput protein-protein interaction data
Measurement: association by data aggregation

Genes (2):
TRAF4 UBC

Gene set: ME3
malic enzyme 3, NADP(+)-dependent, mitochondrial. Malic enzyme catalyzes the oxidative decarboxylation of malate to pyruvate using either NAD+ or NADP+ as a cofactor. Mammalian tissues contain 3 distinct isoforms of malic enzyme: a cytosolic NADP(+)-dependent isoform, a mitochondrial NADP(+)-dependent isoform, and a mitochondrial NAD(+)-dependent isoform. This gene encodes a mitochondrial NADP(+)-dependent isoform. Multiple alternatively spliced transcript variants have been found for this gene, but the biological validity of some variants has not been determined. [provided by RefSeq, Jul 2008] (NCBI Entrez Gene Database, 10873)
Link: http://www.ncbi.nlm.nih.gov/gene/10873
